Organism: Xenopus laevis
Source: Gene Ontology annotations
Aspect: biological process
Evidence codes: ISS sequence or structural similarity

Genes annotated directly: acts upstream of or within, ISS (4):
hikeshi.L, sumo1.L, tpr.S, vcp.S

GO term: cellular response to heat
Any process that results in a change in state or activity of a cell (in terms of movement, secretion, enzyme production, gene expression, etc.) as a result of a heat stimulus, a temperature stimulus above the optimal temperature for that organism.
Identifier: GO:0034605
Synonyms: cellular response to heat stress
Parent terms: is a response to heat; is a cellular response to stress
Child terms with annotated genes: mRNA export from nucleus in response to heat stress (1)
